Organism: Homo sapiens
Source: miEAA, GO Annotations indirect mature

microRNAs (53):
hsa-miR-17-5p, hsa-miR-4484, hsa-miR-190a-3p, hsa-miR-335-5p, hsa-miR-6770-5p, hsa-miR-6768-3p, hsa-miR-486-5p, hsa-miR-101-3p, hsa-miR-4428, hsa-miR-4327, hsa-miR-4703-3p, hsa-miR-21-5p, hsa-miR-20b-5p, hsa-miR-4306, hsa-miR-144-3p, hsa-miR-140-3p, hsa-miR-6732-3p, hsa-miR-10a-5p, hsa-miR-552-5p, hsa-miR-126-3p, hsa-miR-519d-3p, hsa-miR-4479, hsa-miR-4475, hsa-miR-185-5p, hsa-miR-192-5p,
hsa-let-7g-3p, hsa-miR-4644, hsa-miR-20a-5p, hsa-miR-548an, hsa-miR-93-5p, hsa-miR-214-3p, hsa-miR-652-5p, hsa-miR-6885-3p, hsa-miR-5011-5p, hsa-miR-6892-5p, hsa-miR-26b-5p, hsa-miR-7852-3p, hsa-miR-361-3p, hsa-miR-3692-3p, hsa-miR-324-5p, hsa-miR-182-5p, hsa-miR-15a-5p, hsa-miR-10b-5p, hsa-miR-1277-5p, hsa-miR-16-5p, hsa-miR-7161-3p, hsa-miR-877-3p, hsa-miR-484, hsa-miR-6083, hsa-miR-106b-5p,
hsa-miR-6512-5p, hsa-miR-302c-5p, hsa-let-7a-2-3p

microRNA set: activated T cell proliferation (GO:0050798)
